Organism: Rattus norvegicus
Source: Gene Ontology annotations
Aspect: biological process
Evidence codes: ISO sequence orthology; ISS sequence or structural similarity

Genes annotated directly (3):
- Dmxl1 (Dmx-like 1): acts upstream of or within, ISO
- Pip4p1 (phosphatidylinositol-4,5-bisphosphate 4-phosphatase 1): involved in, ISS; ISO
- Tmem9 (transmembrane protein 9): involved in, ISO

Shown not to apply (1):
- Atp6ap1 (ATPase H+ transporting accessory protein 1): involved in, ISO

Further genes annotated to more specific terms (7):
Aldob Atp6v1b1 Dmxl2 Tm9sf4 Vma12 Vma21 Vma22

GO term: proton-transporting V-type ATPase complex assembly
The aggregation, arrangement and bonding together of a proton-transporting V-type ATPase complex, proton-transporting two-sector ATPase complex that couples ATP hydrolysis to the transport of protons across a concentration gradient.
Identifier: GO:0070070
Parent terms: is a proton-transporting two-sector ATPase complex assembly
Child terms with annotated genes: vacuolar proton-transporting V-type ATPase complex assembly (8)
